GO term: calcium- and calmodulin-dependent protein kinase complex
Species: Canis lupus familiaris
Database: Gene Ontology annotations
Description: An enzyme complex which in eukaryotes is composed of four different chains: alpha, beta, gamma, and delta. The different isoforms assemble into homo- or heteromultimeric holoenzymes composed of 8 to 12 subunits. Catalyzes the phosphorylation of proteins to O-phosphoproteins.
Identifier: GO:0005954
Synonyms: calcium/calmodulin-dependent protein kinase complex; CAMK2
Parent terms: is a intracellular protein-containing complex; is a catalytic complex
Aspect: cellular component
Evidence codes: IEA electronic annotation

Genes annotated directly (3):
- CAMK1G (calcium/calmodulin dependent protein kinase IG): part of, IEA
- CAMK2A (calcium/calmodulin dependent protein kinase II alpha): part of, IEA
- CAMK2B (calcium/calmodulin dependent protein kinase II beta): part of, IEA
